Organism: Homo sapiens
Source: Harmonizome dataset DisGeNET Gene-Disease Associations
Set type: disease
Association: gene-disease associations curated from genetic association studies
Measurement: genetic association by data aggregation from genome-wide association and other genetic association studies

Genes (37):
- ANK2 (ankyrin 2)
- APRT (adenine phosphoribosyltransferase)
- CACNA1D (calcium voltage-gated channel subunit alpha1 D)
- CACNA2D1 (calcium voltage-gated channel auxiliary subunit alpha2delta 1)
- CACNB2 (calcium voltage-gated channel auxiliary subunit beta 2)
- DECR1 (2,4-dienoyl-CoA reductase 1)
- DNAH8 (dynein axonemal heavy chain 8)
- EMD (emerin)
- GJA1 (gap junction protein alpha 1)
- GJA5 (gap junction protein alpha 5)
- GJC1 (gap junction protein gamma 1)
- GNB2 (G protein subunit beta 2)
- GPD1L (glycerol-3-phosphate dehydrogenase 1 like)
- HCN4 (hyperpolarization activated cyclic nucleotide gated potassium channel 4)
- IL10 (interleukin 10)
- KCND3 (potassium voltage-gated channel subfamily D member 3)
- KCNE2 (potassium voltage-gated channel subfamily E regulatory subunit 2)
- KCNJ1 (potassium inwardly rectifying channel subfamily J member 1)
- KCNJ3 (potassium inwardly rectifying channel subfamily J member 3)
- KCNJ5 (potassium inwardly rectifying channel subfamily J member 5)
- KCNJ8 (potassium inwardly rectifying channel subfamily J member 8)
- KCNQ1 (potassium voltage-gated channel subfamily Q member 1)
- MFAP1 (microfibril associated protein 1)
- MYH6 (myosin heavy chain 6)
- NAA50 (N-alpha-acetyltransferase 50, NatE catalytic subunit)
- PITX2 (paired like homeodomain 2)
- PKP2 (plakophilin 2)
- POMC (proopiomelanocortin)
- SCN10A (sodium voltage-gated channel alpha subunit 10)
- SCN1B (sodium voltage-gated channel beta subunit 1)
- SCN2B (sodium voltage-gated channel beta subunit 2)
- SCN3B (sodium voltage-gated channel beta subunit 3)
- SCN5A (sodium voltage-gated channel alpha subunit 5)
- SLC8A1 (solute carrier family 8 member A1)
- TBX3 (T-box transcription factor 3)
- TGFB1 (transforming growth factor beta 1)
- TLX2 (T cell leukemia homeobox 2)

Gene set: Sinus Node Dysfunction (Disorder)
Link: https://www.disgenet.org/browser/0/1/0/C0428908
